# cell cortex

Organism: Gallus gallus
Source: Gene Ontology annotations
Aspect: cellular component
Evidence codes: IBA biological aspect of ancestor; IEA electronic annotation; ISS sequence or structural similarity

The region of a cell that lies just beneath the plasma membrane and often, but not always, contains a network of actin filaments and associated proteins.

Genes annotated directly (6):
- FRMPD1 (FERM and PDZ domain containing 1): colocalizes with, IBA; IEA
- MYO6 (myosin VI): located in, ISS
- GRB2 (growth factor receptor bound protein 2): is active in, IEA
- SEPTIN2L (septin 2 like): colocalizes with, ISS | located in, IEA
- ARF6 (ADP ribosylation factor 6): located in, ISS; IEA
- INSC (INSC spindle orientation adaptor protein): colocalizes with, IEA

Genes annotated directly: located in, IEA (78):
- ARHGAP19 (Rho GTPase activating protein 19)
- ITPR2 (inositol 1,4,5-trisphosphate receptor type 2)
- SNAP25 (synaptosome associated protein 25)
- MYL12B (myosin light chain 12B)
- AXIN1 (axin 1)
- PTK2 (protein tyrosine kinase 2)
- PXN (paxillin)
- MKLN1 (muskelin 1)
- CTNNB1 (catenin beta 1)
- ARFIP2 (ADP ribosylation factor interacting protein 2)
- COBL (cordon-bleu WH2 repeat protein)
- NEDD9 (neural precursor cell expressed, developmentally down-regulated 9)
- FNBP1 (formin binding protein 1)
- ARC (activity regulated cytoskeleton associated protein)
- GIPC1 (GIPC PDZ domain containing family member 1)
- FGA (fibrinogen alpha chain)
- CEP85 (centrosomal protein 85)
- DCTN4 (dynactin subunit 4)
- FGF1 (fibroblast growth factor 1)
- ILK (integrin linked kinase)
- RIC8B (RIC8 guanine nucleotide exchange factor B)
- DBNL (drebrin like)
- NUMA1 (nuclear mitotic apparatus protein 1)
- ACTR1A (ARP1 actin-related protein 1 homolog A, centractin alpha)
- DST (dystonin)
- KANK1 (KN motif and ankyrin repeat domains 1)
- GRM7 (glutamate metabotropic receptor 7)
- CTTNBP2 (cortactin binding protein 2)
- COL10A1 (collagen type X alpha 1)
- ANLN (anillin actin binding protein)
- AKAP13 (A-kinase anchoring protein 13)
- LOC101748756 (ryanodine receptor 1-like)
- SPTBN2 (spectrin beta, non-erythrocytic 2)
- PARD3 (par-3 family cell polarity regulator)
- COBLL1 (cordon-bleu WH2 repeat protein like 1)
- LASP1 (LIM and SH3 protein 1)
- PPFIA1 (PTPRF interacting protein alpha 1)
- PRKD1 (protein kinase D1)
- ADD3 (adducin 3 (gamma))
- SPTAN1 (spectrin alpha, non-erythrocytic 1)
- MELK (maternal embryonic leucine zipper kinase)
- FAM110A (family with sequence similarity 110 member A)
- FNBP1L (formin binding protein 1 like)
- PRKCZ (protein kinase C zeta)
- MYO1D (myosin ID)
- CTTN (cortactin)
- HMCN1 (hemicentin 1)
- FMN2 (formin 2)
- FGB (fibrinogen beta chain)
- CNKSR1 (connector enhancer of kinase suppressor of Ras 1)
- EPS8 (epidermal growth factor receptor pathway substrate 8)
- LOC101750560 (uncharacterized LOC101750560)
- FER (fer (fps/fes related) tyrosine kinase)
- PSEN1 (presenilin 1)
- KDF1 (keratinocyte differentiation factor 1)
- RAC1 (ras-related C3 botulinum toxin substrate 1 (rho family, small GTP binding protein Rac1))
- FGFR2 (fibroblast growth factor receptor 2)
- MYO9B (myosin IXB)
- PPFIBP1 (PPFIA binding protein 1)
- CTSZ (cathepsin Z)
- MYH10 (myosin, heavy chain 10, non-muscle)
- RIC8A (RIC8 guanine nucleotide exchange factor A)
- MYO1C (myosin IC)
- ASTN2 (astrotactin 2)
- STOX1 (storkhead box 1)
- EPB41L2 (erythrocyte membrane protein band 4.1 like 2)
- BFSP1 (beaded filament structural protein 1)
- PHLDB2 (pleckstrin homology like domain family B member 2)
- A0A8V1AFM6
- DBN1 (drebrin 1)
- C2CD5 (C2 calcium dependent domain containing 5)
- CAV1 (caveolin 1)
- TRAF6 (TNF receptor associated factor 6)
- HIP1R (huntingtin interacting protein 1 related)
- PAFAH1B1 (platelet activating factor acetylhydrolase 1b regulatory subunit 1)
- ITCH (itchy E3 ubiquitin protein ligase)
- MPP7 (membrane palmitoylated protein 7)
- NEDD4 (NEDD4 E3 ubiquitin protein ligase)

Genes annotated directly: located in, IEA; ISS (4):
DCTN1, EPB41, GNAI1, MYH9

Genes annotated directly: is active in, IBA (16):
A0A8V0Y2Y9, ACTR2, CLIP1, CLIP2, CLIP4, DYNC1H1, ECT2, GPSM1, GPSM2, IQGAP2, IQGAP3, KIAA1614, PARD3B, PARD6A, SPIRE1, SPIRE1L

Genes annotated directly: is active in, IBA | located in, IEA (4):
CYTIP, SPIRE2, E1BRA4, ERMN

Further genes annotated to more specific terms (109):
A0A8V0XH47, ACTN1, ACTN2, ACTN4, ARPC5L, ASPH, BASP1, BSN, C2CD2L, CAP1, CAPZA1, CAPZA2, CAPZA3, CAPZB, CDH1, CDH2, CLASP2, CLDN5, CTBP1, CTBP2, DFNB59, DLC1, DMTN, EEF1A1, ERC1,
ERC2, EXOC1, EXOC2, EXOC3, EXOC3L, EXOC3L1, EXOC3L4, EXOC4, EXOC5, EXOC6, EXOC6B, EXOC7, EXOC8, FCHSD1, GMFB, GSN, GYPC, HCLS1, HIP1, KRT24, LANCL2, LLGL1, LLGL2, LOC101748084, LOC107056280,
LOC421441, LOC422308, LOC769729, MAEA, MAPRE1, MED28, MLPH, MPP1, MTSS1L, MYO1A, MYRIP, NF2, NOS2, OSBPL2, PCLO, PDLIM7, PHLDB1, PLEKHH2, PPP1R19B, PPP1R19L, PPP1R9A, PRKCB, RAB10, RAPGEF3, RDX,
RIMBP2, RIMS1, RIMS2, RIMS3, RIMS4, RTKN, SAMD14, SAPCD2, SEPTIN11, SEPTIN12, SEPTIN14, SEPTIN2, SEPTIN3, SEPTIN4, SEPTIN5, SEPTIN6, SEPTIN7, SEPTIN8, SEPTIN9, SH3BP1, SHROOM1, SHROOM2, SHROOM3, SLC2A1, SLC4A1,
SPTB, SPTBN1, SPTBN5, TMOD1, TNFAIP2, TPM4, TRPC4, VCL, WDR1

Identifier: GO:0005938
Parent terms: is a cytoplasm; part of cell periphery
Child terms with annotated genes: exocyst (16); septin ring (9); cortical cytoskeleton (76); septin complex (12); cortical endoplasmic reticulum (2); nematocyst (3); cell cortex region (22)
